Organism: Mus musculus
Source: miEAA, miRTarBase mature

microRNAs (1):
- mmu-miR-136-5p

microRNA set: Slc35c2
